Cortical amygdalar area, posterior part
Mus musculus, Enrichr library Allen Brain Atlas

Set type: genes expressed above or below the brain average in a brain structure
Resource: http://www.brain-map.org/

Up-regulated or higher (301):
Kcne2, Abhd16b, Stc1, Myo5b, Slc2a10, Smoc1, Xkr8, Ulbp1, Ralgps2, Rnf121, Mdp1, Rxrg, KIAA1598, Thap1, Slc26a2, Colgalt1, Cmtm4, Ccny, Hps1, Rapgef4, Xrcc6, Stn1, Haus8, Eif3b, Cenpn,
Smpdl3b, Hsd17b10, Fam162a, Chic2, Yap1, Grxcr2, Eif2b2, Chmp2b, Cdrt4, Phf23, Polr2k, Rgs14, Nup43, Nme8, Sf3a1, Fance, Rreb1, Asb6, Kcnv2, Angel2, Pde9a, Strc, Kctd6, Crisp2, Hand1,
Trpc7, Ssr3, Ltk, Cdh4, Epha6, Col23a1, Pax9, C3ORF14, Dhrs11, Sele, Rspo3, Nucb2, Capn9, Plscr4, Fjx1, Lypd1, Usp16, Cops8, Tmlhe, Slc16a14, Atg10, Agtr1a, Poglut2, Twsg1, Erf,
Cdh13, Pak3, Fyco1, Abcg2, Pkhd1, Filip1, Trmt2a, Fndc7, Slc44a3, Ptrh2, Ppox, Smpd4, Crtc2, Cpd, Pkia, Axl, Tox3, N4bp2l1, Crispld1, Nmt2, Rfc5, Unc5d, COMMD3-BMI1, Kctd4, Mrps31,
Aire, Nr2f1, Vldlr, Pcdh18, Tm4sf4, Nkain2, Usp24, Moxd1, Mapkapk2, Nfu1, Ecel1, Glce, Prkcz, Abhd14b, Camk2d, Rfx3, Ppm1j, Rab27a, Kng1, Crim1, Neurl1a, Foxd1, Lpl, Sidt1, Armc10,
Marcksl1, Rnpepl1, Pth2r, Cetn3, Sstr1, Ube2a, Grhl1, Slc44a4, Foxo1, Gmip, Otulinl, Tceal9, Ptger4, Ap2m1, Dnajc16, Rad54l, Meig1, Dppa2, Ilkap, C17ORF50, Aldh18a1, Oxtr, Dmwd, Nol11, Abtb1,
Trim25, Cmbl, Thra, C6ORF141, Slc17a4, Acvr2a, Wnt1, Fgf13, Erlec1, Hnf1b, Lmo7, Hlcs, Plscr3, Wipf1, Serp2, Slc25a35, Trh, Ppm1g, Ddx39a, Ccdc42, Slc25a22, Entr1, ZNF226, Gng7, Parp14,
Dmbt1, Crp, C1ORF177, Cyp8b1, Amigo3, Met, Cpne2, Slc15a1, Carm1, Ints4, Nhsl1, Trhr, Sdcbp2, Lman2l, Mip, Foxb1, Zxdc, Ucp2, Tmem218, Slc25a43, Mtfp1, Lhx2, Pip5k1b, Pxn, Saa1, Clec11a,
Efna1, Kdm6a, Apln, Tek, Cdhr1, Cer1, Rnf130, Eml6, Abca8b, C19ORF25, Rprm, Plxnc1, Nanp, Lrrc42, Crb1, Armc7, Gps2, Zdhhc6, Ppp2ca, Plcz1, E2f4, Selenok, Ptpn1, Fam181b, Unc119,
Dnajb11, Cnot1, Spaca1, Hinfp, Fem1a, St14, Trim28, Plek2, Dach1, Alkbh2, Xpo7, Arhgap17, Nle1, Itgb8, Zfp57, Adgrl2, Trmt5, Fzd3, Cmpk1, Ppp1r7, Btg3, Chchd6, Azin1, Wwp2, Edar,
Foxj3, Yipf5, P2ry12, Ccdc137, Erlin1, Kcnc4, Gcc2, Adcy6, Wdr13, Kif15, Pou2af1, Ptx3, Dlg5, Ahsg, Cldn19, Slc2a3, Rhbdf2, Plekhf2, Abhd11, Pkig, Gspt2, Kremen2, Pde6a, Tnfaip8l3, Otol1,
Ypel1, Trim24, Gprc6a, Spem1, Abcc6, E2f2, Ndufv3, Six1, Vil1, Gpr85, Thbs3, C11ORF65, Col5a2, Otof, Shmt1, Ern2, Zbtb35, Pdk1, Plxnd1, Aup1, Esr1, Rcc1l, HIST1H2BI, Klk12, Sbsn

Down-regulated or lower (300):
Idh3b Eogt Adss1 Mrps11 Rad50 Ddr1 Ctns Gsn Cldn11 Adipor2 Antkmt Sgk1 Rasgrp2 Ppp1r3f Prdx1 Tom1l2 Hmmr C1ql4 Tspan2 Sirt2 Vim Paqr8 Fpr2 Pcgf2 ZNF449
Fgfr2 Pax4 Icam1 Cdh18 Lrrc10b G6pdx Sox13 Gatm Mier1 Phospho1 Immt Psmb9 Fbxo3 Drd5 Bpgm Fhod3 C9ORF50 Chchd7 Rasa4 Pde3a Pex13 Trmu C9ORF69 Hcn3 Erbb3
Cd109 CTSV Selenop Nfatc3 Nfasc Stk33 Klk6 Npc1 Clvs1 Vegfb Kif5a Arhgef15 Ndufb5 C9orf72 Cadps Pcdhb8 Paqr5 Cdh20 Ppard Parvb Tubb4a Edn1 Cldn22 Fmnl3 Idh2
Chodl Tchp Snupn Itpk1 Itgb1 Llgl1 Cpne3 Fmo3 Cntn6 Cldn5 Map2k6 Pnpla6 Kif13a Plp1 Actr1a Ppm1n Sc5d Pcdhb15 Nmral1 ZNF91 Adamtsl3 Lynx1 Hcn2 Cpm Gtpbp8
Mkrn3 Cpeb2 Pcdhb11 Urod Scn1a Mid1 Phlpp1 Ccdc120 Atp1b3 Klc4 Hsp90b1 Cox5a Hivep1 Mag Opalin Rab44 Chchd3 Ptchd1 Dock11 Tpst2 C1galt1c1 Anxa5 Cryba4 Tsc22d3 Mid2
Nr1h2 Slc44a1 Cntn2 Pym1 Pnn Nipal4 Hadhb Esam Cdr2l Ephb1 Qdpr Scrt1 Lrrc8c Cacna2d2 Vwf Klhl9 Enpp2 Fndc5 Nsmaf Dscam Cyp27a1 Ddit3 Zfp689 Kcnj10 Chml
Slc25a39 Csf1 Phactr4 Sik3 Trim66 Vcl Gab1 Hpf1 Iqsec1 Ccr4 Kcnip4 Rgs11 Eif4a2 Fgf18 Fnbp1 Hs6st3 Hspa8 Zcchc17 Deptor Abca7 Uqcr10 Slc12a2 Arhgef10l Osbpl9 Pptc7
Edil3 Arfgef2 Rasal3 Tmem169 Atg4a Gpx4 Clic4 Pstpip2 Il6st Atp1a2 Cmc1 Kcnh2 Ndufab1 Lgi3 Ugt8a Sorbs3 C9ORF171 Lpar1 Ppp2r3a Rbms1 Samd10 CYP2F1 Hjurp Nalcn Cryab
Rprd1b Phgdh Timm23 Rgs5 Acss2 Csrp1 Rnf13 Msi1 Snx19 Scn4b Chchd10 Slc38a2 Rufy2 Slc28a3 Mobp KIAA0930 Ankrd24 Ttyh2 Arrdc3 Gpx2 Gfra3 Prkcb Clec5a H1f6 Ptgds
Klhdc8a Stxbp3 Nfatc2 Plekhg3 Fsd1 Pip5kl1 Carmil1 Col11a2 Ndrg1 Tmem41b Dnhd1 ZNF251 Hjv Psat1 Gpr179 Spast Lypla1 Syt15 Ca2 Aldh2 Nudcd1 Plekhb1 Plekhh1 Mbp Unc5b
Ankrd34b Aspa Ergic2 Ppp1r14a Map4k2 ERVFRD-1 Nod1 Zfp30 Plxnb3 Sod3 Emb Msx1 Tspan17 Mog Slc45a1 Coro6 Fam170a Spesp1 Fads6 Nif3l1 Gramd2b Dscc1 Ccm2 Hapln4 Stip1
Septin4 Hcfc1r1 Suclg1 Inpp5a Zan Oat Nus1 Slc7a10 Cebpg Arrdc5 Trim59 C2ORF44 Copa Elovl5 Plcb4 Rnf112 TRIM6-TRIM34 Tcirg1 Mcam Sod1 Ms4a8a Lpar6 Gpr37l1 Prom1 Letm2
